Organism: Homo sapiens
Source: DisGeNET, all sources
Class: Finding

Score 0.1 to 0.3 (11):
ABCC6, ATP5F1D, CYP11B1, CYP17A1, DBH, DES, DMD, FXN, DYSF, STRN4, FKRP

Disease: Electrocardiogram abnormal
UMLS: C0522055
